microRNA set: Cfl2
Species: Mus musculus
Database: miEAA, miRTarBase mature

microRNAs (3):
mmu-miR-324-3p mmu-miR-297a-5p mmu-miR-758-3p
